GO term: septin complex
Species: Homo sapiens
Database: Gene Ontology annotations
Description: A protein complex containing septins. Typically, these complexes contain multiple septins and are oligomeric.
Identifier: GO:0031105
Parent terms: is a protein-containing complex; part of cell cortex; part of septin cytoskeleton
Aspect: cellular component
Evidence codes: IBA biological aspect of ancestor; IDA direct assay; IEA electronic annotation; IMP mutant phenotype; IPI physical interaction; ISS sequence or structural similarity; NAS non-traceable author statement

Genes annotated directly (9):
- SEPTIN11 (septin 11): part of, IDA PMID:15485874; ISS; IBA
- SEPTIN12 (septin 12): part of, IDA PMID:25588830; ISS; IBA; IEA
- SEPTIN2 (septin 2): part of, IDA (part of retinal pigment epithelial cell) PMID:23572511; IDA PMID:25588830; IPI PMID:35309913; NAS PMID:35309913; 2 more
- SEPTIN3 (septin 3): part of, NAS PMID:35309913; ISS; IBA
- SEPTIN4 (septin 4): part of, IMP PMID:17105210; IDA PMID:25588830; IBA
- SEPTIN5 (septin 5): part of, ISS; IBA
- SEPTIN6 (septin 6): part of, IDA PMID:25588830; IPI PMID:35309913; NAS PMID:35309913; IBA; 1 more
- SEPTIN7 (septin 7): part of, IDA PMID:15485874; IDA (part of retinal pigment epithelial cell) PMID:23572511; IDA PMID:25588830; IPI PMID:35309913; 3 more
- SEPTIN9 (septin 9): part of, IDA PMID:15485874; IDA (part of retinal pigment epithelial cell) PMID:23572511; IPI PMID:35309913; ISS; 2 more

Genes annotated directly: part of, IBA (4):
SEPTIN14 SEPTIN10 SEPTIN1 SEPTIN8
